decreased U1 snRNP binding
Schizosaccharomyces pombe, PomBase single-locus phenotype annotations

A molecular function phenotype in which U1 snRNP binding by a gene product is decreased. The affected gene product may be encoded by the mutated gene, or by a different gene.

Identifier: FYPO:0003634
Synonyms: reduced U1 snRNP binding
Parent terms: is a decreased protein-protein interaction; is a abnormal ribonucleoprotein complex binding

Genes whose perturbation gives this phenotype (1):
- prp11 (ATP-dependent RNA helicase Prp11): prp11-deltaE (partial_amino_acid_deletion, Not assayed or wild type, gel electrophoresis) PMID:14713954
